# glomerular mesangial cell development

Organism: Sus scrofa
Source: Gene Ontology annotations
Aspect: biological process
Evidence codes: IEA electronic annotation

The process whose specific outcome is the progression of a glomerular mesangial cell in the kidney over time, from its formation to the mature structure.

Genes annotated directly (1):
- NOTCH1 (notch receptor 1): involved in, IEA

Identifier: GO:0072144
Parent terms: is a epithelial cell development; is a mesangial cell development; part of glomerular mesangial cell differentiation
